Liocarcinus holsatus: curated Gene Ontology annotations
Source: UniProt-GOA
Evidence codes: IDA direct assay

extracellular region (cellular component, GO:0005576)
- P84768 (Pseudohemocyanin): located in, IDA
